Organism: Mus musculus
Source: Enrichr library ENCODE TF ChIP-seq 2015
Set type: target genes near binding peaks of a transcription factor in ChIP experiments
Resource: http://genome.ucsc.edu/ENCODE/downloads.html

Genes (1667):
0610009L18Rik, 0610040B10Rik, 1110002L01Rik, 1110020A21Rik, 1110059G10Rik, 1700084E18Rik, 1700096K18Rik, 1700105P06Rik, 1700113A16Rik, 1700120C14Rik, 1810009A15Rik, 1810034E14Rik, 1810044D09Rik, 1810055G02Rik, 1810062G17Rik, 2310033P09Rik, 2610005L07Rik, 2610507I01Rik, 2700099C18Rik, 2810013P06Rik, 2810025M15Rik, 2810408I11Rik, 2900009J06Rik, 3110021A11Rik, 3110045C21Rik,
4732416N19Rik, 4833417C18Rik, 4930429B21Rik, 4930430F21Rik, 4930467K11Rik, 4930471M09Rik, 4930483J18Rik, 4930507D05Rik, 4930513N10Rik, 4930539J05Rik, 4930577N17Rik, 4930578M01Rik, 4931440J10Rik, 4933406C10Rik, 5730408K05Rik, 6030458C11Rik, 6330549D23Rik, 9330133O14Rik, A230020J21Rik, A230056P14Rik, A430005L14Rik, A430035B10Rik, A530046M15Rik, A730020M07Rik, A830052D11Rik,
A930018P22Rik, AA543186, Aacs, Aamdc, Aamp, Aars2, Aasdh, Abcc4, Abce1, Abcf2, Abhd10, Abhd17a, Abhd8, Abracl, Abtb1, Acap2, Ccr10, Aco1, Aco2, Acta1, Acta2, Actb, Actc1, Actc1dt, Actg1,
Actn1, Actn3, Actr1a, Actr3, Adamtsl4, Adgrg1, Adh5, Adora3, Adpgk, Aff1, Afg1l, Afg3l1, Agpat1, Agpat4, Ahcyl1, Ahcyl2, AI846148, Aimp1, Aip, Airim, Akr1b10, Aldh16a1, Aldh4a1, Aldh7a1, Alg1,
Alg14, Alpk1, Ambra1, Amdhd2, Anapc10, Anapc15, Anapc2, Anapc5, Angptl4, Ankhd1, Ankle2, Ankra2, Ankrd1, Ankrd11, Ankrd16, Ankrd39, Ankrd42, Ankrd50, Anks1, Ankzf1, Anxa5, Anxa6, Anxa7, Ap1g1, Ap2b1,
Ap2m1, Ap3d1, Ap5s1, Apbb3, Apol10b, Aptx, Arf2, Arfgap2, Arhgap1, Arhgap12, Arhgap23, Arhgap33, Arih1, Arl4a, Arl5b, Armcx5, Arpc4, Arpc5, Arrdc2, Arsk, Asb2, Asb3, Asb5, Ascc2, Aspa,
Asph, Astl, Asxl2, Atcayos, Ate1, Atf3, Atf4, Atg101, Atg4b, Atg5, Atg7, Atg9a, Atp5f1d, Atp5mc1, Atp5mc2, Atp5mc3, Atp6v0a2, Atp6v0d1, Atp9b, Rad54l, Atxn1, Atxn3, Atxn7l3, Aup1, Aurka,
AV039307, Avpi1, AW549877, Azi2, B130034C11Rik, B230312C02Rik, B3gnt2, Bag2, Bag6, Bbip1, BC002163, BC003331, BC003965, BC005624, BC018242, BC031181, BC037032, BC037704, Bcl10, Bcl2l12, Bcl7b, Bclaf1, Bcs1l, Bdp1, Bet1,
Bet1l, Bicd2, Bin1, Birc5, Birc6, Bloc1s1, Bloc1s5, Bloc1s6, Blvrb, Bod1, Bok, Borcs8, Brat1, Brca2, Brd10, Brf1, Brix1, Brms1, Brpf1, Btbd1, Btrc, Bud23, Bysl, C030016D13Rik, C1d,
C2cd3, C2cd5, C630043F03Rik, C87436, Caap1, Cactin, Calcoco1, Calhm5, Calm3, Camta2, Caprin1, Capzb, Carf, Carmn, Catsperd, Cbr2, Cbr4, Cbx5, Ccar2, Ccdc124, Ccdc134, Ccdc150, Ccdc159, Ccdc191, Ccdc47,
Ccdc59, Ccdc86, Ccn1, Ccnc, Ccnt2, Ccnyl1, Cct3, Cct4, Cct6b, Cct8, Cd82, Cdadc1, Cdc42, Cdc73, Cdca2, Cdca5, Cdca8, Cdipt, Cdk11b, Cdk5rap1, Cdk7, Cdv3, Cenpk, Cenpo, Cenpq,
Cenpu, Cenpw, Cep128, Cep290, Cep295, Cep57, Cfap20, Cfap68, Cfl1, Cggbp1, Chchd5, Chchd7, Chd6, Cherp, Chfr, Chlsn, Chmp1b, Chmp4b, Chn1os3, Chtop, Ciao1, Ciao2a, Cipc, Cirbp, Ckap2l,
Ckm, Cks1b, Clasrp, Clcc1, Clcn2, Clcn3, Clcn6, Cldn12, Clptm1l, Cmpk1, Cnn2, Cnnm2, Cnot1, Cnot9, Cntnap1, Coa5, Cog2, Cog5, Col3a1, Cope, Cops8, Coq10b, Coq2, Coq7, Cox18,
Cox19, Cox20, Cpap, Cpsf4, Cramp1, Crbn, Cryzl1, Cs, Csnk1a1, Csnk1g2, Csnk2a1, Cstf1, Cstf3, Ctdp1, Ctdsp1, Ctdsp2, Ctif, Ctnnb1, Ctnnbip1, Ctnnbl1, Ctsa, Ctu2, Cwc25, Cxxc1, Cyp51,
Cyth1, D030040B21Rik, D2hgdh, D330041H03Rik, D3Ertd751e, D930048N14Rik, Dact3, Dazap1, Dbp, Dcaf12, Dcaf4, Dcbld2, Dcp1a, Dctn2, Dctn5, Dcun1d3, Ddit4, Ddx10, Ddx23, Ddx28, Ddx39a, Ddx39b, Ddx42, Ddx49, Ddx51,
Ddx56, Dedd, Desi1, Dgat1, Dguok, Dhdds, Dhfr, Dhodh, Dhx33, Dhx38, Dhx40, Diaph1, Dipk1a, Dipk2a, Dmpk, Dmxl1, Dnah6, Dnai7, Dnajb11, Dnajb5, Dnajc17, Dnajc30, Dnajc4, Dnali1, Dnm3os,
Dnpep, Dohh, Dot1l, Dph1, Dpm2, Dpp3, Drc10, Drg2, Drosha, Dstn, Dtd2, Dtymk, Dus2, Dus4l, Dusp2, Dusp5, Dusp6, Dusp7, Dvl2, Dxo, Dync2i2, Dysf, Dzank1, E230016K23Rik, E4f1,
Eaf2, Eef1b2, Eef1g, Egr1, Egr2, Egr3, Egr4, Ehbp1l1, Eif1, Eif2b1, Eif2b3, Eif2b4, Eif3h, Eif4a1, Eif4a3, Eif4b, Eif4ebp2, Eif4g2, Eif5a, Eif5b, Ell, Eloa, Eloc, Elovl5, Emc3,
Emc7, Emg1, Endov, Nbl1, Epg5, Eprs1, Erc1, Ercc2, Erg28, Ergic2, Erh, Erlec1, Ern1, Esrra, Esyt1, Esyt2, Etfrf1, Evi5l, Exoc2, Exosc6, Exosc7, Exosc9, Faap100, Fam193a, Fam20b,
Fam53a, Fam76b, Fam89b, Fam91a1, Fam98a, Fan1, Fancd2, Fancm, Farsa, Fau, Fbh1, Fbxl18, Fbxl22, Fbxo16, Fbxo45, Fbxw2, Fbxw7, Fdft1, Fdxacb1, Fdxr, Fermt2, Fh1, Fhip1b, Fhl2, Ficd,
Fignl1, Fkbp15, Fkbp1a, Fkbp2, Fkbp3, Fkbp5, Flna, Flvcr1, Flywch1, Fos, Fosb, Fosl1, Fosl2, Foxo6, Foxred1, Foxs1, Frmd6, Fsd2, Fzr1, G3bp1, Gadd45b, Galns, Gamt, Gan, Gapdh,
Garem1, Gatad2a, Gatb, Gatc, Gdf15, Get1, Gga1, Ghdc, Ghitm, Gins2, Gins3, Gins4, Gk5, Glb1l, Glcci1, Gle1, Glipr1, Glipr2, Glod4, Glrx3, Glrx5, Gls, Glud1, Gm10052, Gm10549,
Gm12669, Gm13363, Gm13483, Gm14023, Gm14635, Gm15417, Gm15612, Gm15706, Gm15772, Gm16023, Gm16576, Gm1720, Gm20337, Gm2093, Gm4285, Gm5643, Gm6225, Gm7367, Gm9054, Gmcl1, Gmeb2, Gmfg, Gnpnat1, Golga2, Golga7,
Golph3l, Gorasp2, Got2, Gpam, Gpbp1l1, Gprasp1, Gpx4, Grk6, Gstp1, Gt(ROSA)26Sor, Gtf2e1, Gtf2h1, Gtf2h3, Gtf2h5, Gtf2i, Gtf3c2, Gtpbp1, Gtpbp10, Gtpbp2, Guf1, Guk1, Gxylt1, Gys1, H1f5, H2aj,
H2az1, H2bc3, H3c11, H3c3, Hacd1, Hat1, Haus2, Haus5, Haus8, Hbegf, Hdgf, Hdgfl2, Hdlbp, Heatr5a, Hexd, Hexim2, Hibadh, Hif1an, Hikeshi, Hinfp, Hint3, Hip1, Hk1os, Hk2, Hmg20b,
Hmgxb4, Hnrnpa1, Hnrnpl, Hnrnpm, Homer1, Hook2, Hotair, Hoxc10, Hoxc13, Hprt1, Hps4, Hps5, Hras, Hsbp1, Hsd17b11, Hsd17b12, Hsd17b7, Hsf2, Hsp90ab1, Hspb1, Htatsf1, Htra2, Huwe1, Iars1, Idh3b,
Idi1, Ier2, Ifitm3, Ift140, Ift172, Igfbp6, Igfn1, Igsf8, Ilf3, Ilrun, Ing2, Ing5, Ino80, Ino80b, Inpp5k, Insig1, Ints6, Ipo11, Ippk, Irf2bp2, Irf3, Irgq, Iscu, Ist1, Itgb1bp2,
Itprid2, Itprip, Itsn1, Izumo4, Jak1, Jak2, Jmjd6, Jph2, Jpx, Junb, Jund, Kansl2, Kat14, Kat6b, Kctd17, Kctd5, Kctd9, Kdm3a, Kdm4a, Kdm5c, Kdm7a, Kdm8, Kif15, Kif16b, Kif2c,
Kifc1, Kifc5b, Klc4, Klf6, Klf7, Klhdc10, Klhdc4, Klhl20, Klhl21, Klhl28, Klhl31, Kpna6, Kpnb1, Kptn, Kras, Kxd1, Kyat1, Lamtor1, Laptm4a, Large1, Larp7, Lasp1, Ldb3, Ldha, Lemd2,
Lgals8, Lgmn, Lgr4, Lias, Lims1, Lix1l, Lmbr1l, Lmcd1, Lmna, Lmod1, Lmod2, Lmtk2, Lnpep, Lonp1, Lonp2, Lpp, Lppos, Lrp12, Lrpprc, Lrrc47, Lrrc56, Lrrc57, Lrrc59, Lrrc74b, Lrrc8a,
Lsm2, Lsm4, Lsm5, Lsp1, Ltv1, Lyrm1, Mafk, Maged1, Bap1, Magoh, Magohb, Man1b1, Man1c1, Manf, Map1lc3a, Map2k6, Map2k7, Map3k11, Map3k12, Map3k14, Map3k20, Map3k3, Map3k7, Mapk14, Mapk8ip3,
Mapk9, Mapkapk2, Mapkapk5, Mapre1, Ebf3, Marchf2, Marchf3, Mars1, Mastl, Mbd3, Mbip, Mcl1, Mcm10, Mcrs1, Mdn1, Mecr, Med20, Med23, Med26, Med27, Med6, Med7, Med9, Med9os, Meis1,
Mettl14, Mettl16, Mettl17, Mettl21a, Mettl23, Mettl25, Mettl4, Mfn2, Mia, Mib2, Mical1, Micall2, Micos13, Midn, Mien1, Miga2, Mipol1, Mir133a-1, Mir190b, Mir1934, Mir1953, Mir1967, Mir199a-2, Mir1a-1hg, Mir1a-2,
Mir1b, Mir22, Mir22hg, Mir3069, Mir3100, Mir345, Mir5122, Mir5133, Mir5136, Mir688, Mlst8, Mmadhc, Mmgt1, Mmut, Mnt, Mob3a, Morc2a, Morf4l1, Mospd3, Mpdu1, Mphosph9, Mrgbp, Mrm3, Mrnip, Mroh1,
Mrpl1, Mrpl12, Mrpl2, Mrpl34, Mrpl4, Mrpl41, Mrpl44, Mrpl49, Mrpl50, Mrpl55, Mrps15, Mrps17, Mrps23, Mrps31, Mrrf, Mrtfa, Mms19, Ms4a10, Msh3, Msh5, Msrb3, Mtch1, Psap, Mtf2, Mthfr, Mthfsd,
Mtmr10, Mtmr4, Mtres1, Mtrfr, Mttp, Mus81, Mvd, Mydgf, Myh9, Myl12a, Myl6, Myl9, Mylpf, Mymx, Myo1e, Myo9b, Myom1, Mzt2, N4bp3, Naa40, Nabp1, Naca, Nacc1, Naf1, Naif1,
Nampt, Nap1l4, Nars1, Nat10, Nbn, Ncbp2, Ncbp2as2, Ncln, Ndc1, Ndc80, Ndufa10, Ndufb2, Ndufs1, Ndufs5, Ndufs8, Ndufv1, Ndufv2, Ndufv3, Nectin3, Nedd1, Nelfa, Nelfe, Nemp1, Neurl2, Nexn,
Nfil3, Nfx1, Nhlrc3, Nipa2, Nipsnap2, Nit1, Nktr, Nmrk2, Nmt1, Nmt2, Nnt, Noc4l, Arc, Nol4, Nol6, Nolc1, Nr1d1, Nr2f6, Nr4a1, Sf1, Nrep, Nsun6, Nubpl, Nudt14, Nudt3,
Nudt9, Numb, Nup107, Nup133, Nup153, Nup155, Nup160, Nup214, Nup54, Nutf2, Nutf2-ps1, Nxt1, Oat, Oaz1, Oaz1-ps, Ocel1, Ogfod3, Opa3, Orai1, Orc5, Ormdl3, Os9, Osbp, Osbpl2, Osbpl8,
Osbpl9, Otud5, Otud6b, Oxct1, P2rx6, P4hb, Pabir1, Pabpc1, Pacrgl, Padi2, Pak1ip1, Pakap, Palb2, Parn, Parp1, Parp2, Patl2, Pcbp2, Pcif1, Pcnx3, Pdcd5, Pdcl3, Pde12, Pdia4, Pdlim4,
Pdlim5, Pdlim7, Pdss2, Pef1, Peg10, Peg3, Per1, Pet100, Pet117, Pex11a, Pex13, Pex14, Pex2, Pfas, Pfdn2, Pfkfb3, Pfkl, Pfn1, Pgam1, Phb2, Phf12, Phf13, Phf20l1, Phf5a, Phf7,
Phkg2, Pi4k2a, Pigc, Pigq, Pih1d1, Pik3c3, Pinx1, Pitpna, Pja2, Pkm, Pla2g6, Plaa, Plag1, Plcb4, Plekha4, Plekha7, Plekhg2, Plekho2, Plin3, Plk3, Pnkd, Pnpla2, Pnpla7, Pnpla8, Poldip2,
Polr1f, Polr1h, Polr1has, Polr2e, Polr2h, Polr3f, Polr3k, Polrmt, Pomt1, Pop4, Popdc1, Pot1a, Ppfia4, Ppia, Ppib, Ppif, Ppig, Ppil4, Ppm1b, Ppme1, Ppp1cb, Ppp1r12b, Ppp1r15a, Ppp2r1a, Ppp4c,
Ppp4r1l-ps, Ppwd1, Pramel12, Prdm4, Prdm9, Prkab2, Prkacb, Prkag3, Prkar2a, Pkd1, Prkrip1, Prmt5, Prorsd1, Proser1, Prpf31, Prps1l3, Prpsap2, Prrc2a, Cap1, Prune2, Psma1, Psmb1, Psmb2, Psmb3, Psmd3,
Psmd5, Psme3ip1, Psmg4, Ptcd1, Pten, Ptger4, Ptges3l, Ptma, Ptms, Ptp4a1, Ptrhd1, Puf60, Pum3, Pus10, Pwwp3a, Pycr2, Qars1, Qtgal, Qtrt2, Rab10, Rab10os, Rab11b, Rab22a, Rab2b, Rab40c,
Rab4b, Rabl3, Rabl6, Rad1, Ralb, Ranbp1, Ranbp2, Ranbp3, Ranbp6, Rap2a, Rap2b, Rapgef6, Rara, Rasal2, Rbm15, Rbm15b, Rbm18, Rbm22, Rbm42, Rbm48, Rbm8a, Rbsn, Rcc2, Rccd1, Rcl1,
Rcn2, Rdh13, Pan2, Recql5, Rev3l, Rexo1, Rfc4, Rfx1, Rfx2, Rfxank, Rheb, Rhoc, Rhof, Rhoj, Ribc1, Ric8a, Ric8b, Rnaseh1, Rnd3, Rnf126, Rnf139, Zfp36, Rnf166, Rnf167, Rnf187,
Rnf19b, Rnf20, Rnf25, Rnf34, Rnf44, Rnf5, Rnps1, Ro60, Rock1, Rock2, Rogdi, Rpa1, Rpl10, Rpl10a, Rpl18, Rpl22, Rpl23, Rpl24, Rpl26, Rpl27, Rpl3, Rpl36, Rpl41, Rpl9, Rplp0,
Rpp14, Rpph1, Rps11, Rps19, Rps19bp1, Rps6kb2, Rpsa, Rpusd2, Rpusd3, Rras, Rrm1, Rrp1, Rrp8, Rsbn1, Rsf1, Rspry1, Rsrc1, Rsu1, Rtf2, Rtn4, Rtraf, Rundc1, Ruvbl2, Rwdd1, Rwdd4a,
Ryr3, S100pbp, Safb, Safb2, Samd4b, Sap30bp, Saraf, Sart3, Sbds, Sbf2, Scaf1, Scamp3, Scarna13, Scarna2, Sclt1, Sde2, Sec16a, Sec61a1, Secisbp2, Seh1l, Sel1l, Selenoi, Sema3g, Senp3, Senp5,
Septin2, Serac1, Sertad1, Sertad4, Setd5, Setmar, Sf3b2, Sfr1, Sgce, Sh3bgr, Sh3gl1, Shc1, Shisa4, Shld2, Shmt1, Shoc2, Sike1, Sil1, Sin3b, Sinhcaf, Siva1, Skap2, Skic2, Skic3, Skic8,
Slc17a5, Rfc1, Dda1, Slc19a2, Slc25a11, Slc25a25, Slc25a28, Slc25a29, Slc25a3, Slc25a38, Slc25a42, Slc30a5, Slc31a1, Slc33a1, Slc35a4, Slc35b1, Slc35e1, Slc35f5, Slc39a13, Slc39a9, Slc43a1, Slc72a1, Slc7a1, Slc9a1, Smarcad1, Smarcal1,
Smarcd1, Smc1a, Smc3, Smchd1, Smg5, Smim7, Smndc1, Smpd1, Smpd3, Smpd4, Smu1, Smyd1, Smyd4, Snai2, Snapin, Snd1, Snf8, Snhg10, Snhg12, Snhg15, Snhg6, Snhg8, Snip1, Snora16a, Snora21,
Snora24, Snora41, Snora44, Snora61, Snora70, Snord33, Snord34, Snord35a, Snord35b, Snord43, Snord87, Snord99, Snrnp70, Snrpa1, Snrpb2, Snrpc, Snupn, Snx1, Snx14, Snx17, Snx18, Soat1, Socs4, Sod2, Sorcs2,
Sp1, Spag5, Spag7, Spag9, Spdyaos, Sphk2, Spsb1, Sptbn4, Sptlc1, Spty2d1, Srf, Srfbp1, Srp19, Srp68, Srpra, Srrd, Srsf1, Srsf3, Srsf5, Ss18l2, Ssbp4, Ssna1, St13, Stard3nl, Stat3,
Stil, Stip1, Stk11, Stk16, Stk36, Stk40, Stoml1, Strada, Strip1, STXBP3A, Suco, Sufu, Sun1, Sun2, Supt4a, Supv3l1, Swi5, Syngr2, Sypl1, Sys1, Tada3, Taf11, Taf3, Taf5, Taf5l,
Tagln, Tagln2, Taok3, Tarbp2, Tardbp, Tars1, Tbc1d10a, Tbc1d10b, Tbc1d15, Tbc1d22a, Tbccd1, Tbck, Tbl3, Tbp, Tbrg4, Tbx18, Tcea1, Tceal8, Tcf3, Tcp11l2, Tesk1, Tex2, Tfeb, Tfip11, Tfpt,
Thap1, Thap4, Thbs1, Thg1l, Thoc1, Thop1, Thumpd1, Ticrr, Tigar, Timm44, Timmdc1, Timp3, Tinf2, Tle1, Tle3, Tle4, Tln1, Tmbim4, Tmed4, Tmem123, Tmem127, Tmem132a, Tmem134, Tmem147, Tmem14c,
Tmem161a, Tmem167b, Tmem170b, Tmem205, Tmem38a, Tmem38b, Tmem63a, Tmem69, Tmem87b, Tmem9, Tmtc3, Tmx4, Tnfrsf22, Tnik, Tnnc1, Tnnc2, Tnnt2, Tnnt3, Togaram1, Tom1, Tomm20, Tomm22, Tomm40, Tomm6, Tomm6os,
Tomt, Tox4, Tpcn1, Tpd52l2, Tpm1, Tpm2, Tpm4, Tpp2, Tppp, Tpr, Tpt1, Traf3ip2, Traf3ip2os1, Traf5, Trap1, Trappc11, Trappc2l, Trdn, Triap1, Trim55, Trmt1, Trmt10a, Trmt2a, Trmt44, Trnt1,
Trp53, Trub1, Tsacc, Tsfm, Tsga10, Tsn, Tspan14, Tspyl2, Tssc4, Ttbk2, Ttc14, Ttll5, Ttn, Ttyh3, Tuba1b, Tuba1c, Tubgcp6, Tug1, Twf1, Txndc11, Txndc9, Txnip, Txnl1, Txnl4b, Tysnd1,
Tyw1, Tyw2, U2surp, Ubald1, Ubald2, Ubc, Ube2b, Ube2d3, Ube2g1, Ube4a, Ubr2, Ubr4, Ubtd1, Uchl5, Ugdh, Ugp2, Unc45b, Unc50, Uqcrfs1, Urb2, Uri1, Usp14, Usp20, Usp22, Usp31,
Usp32, Usp36, Usp46, Usp48, Utp15, Utp3, Uvrag, Vamp3, Vamp4, Vapa, Vcl, Vdac2, Vgf, Virma, Vma12, Vma21, Vps18, Vps51, Vps72, Vrk3, Vwa1, Washc4, Wdhd1, Wdr1, Wdr12,
Wdr13, Wdr4, Wdr53, Wdr59, Wdr70, Wdr74, Wdr75, Wdr89, Wdr91, Wdr93, Whr1, Wiz, Wls, Wrap53, Wrnip1, Wtap, Wwp1, Wwtr1, Xab2, Xpnpep1, Xpnpep3, Rad51, Xrcc3, Xrcc6, Yaf2,
Yars1, Yif1b, Yju2, Yme1l1, Ypel1, Ythdc1, Ywhae, Yy1, Zbed4, Zbed6, Zbtb17, Zbtb24, Zbtb3, Zbtb42, Zbtb7a, Zbtb7b, Zc3h10, Zc3h11a, Zc3h18, Zc3h3, Zcchc2, Zcchc7, Zdhhc24, Zdhhc3, Zdhhc4,
Zeb1, Zeb1os1, Zfand2a, Zfat, Zfp142, Zfp189, Pex1, Zfp322a, Zfp335, Zfp384, Zfp407, Zfp408, Zfp473, Zfp568, Zfp628, Zfp644, Zfp647, Zfp661, Zfp7, Zfp760, Zfp770, Zfp78, Zfp830, Zfp869, Zfp871,
Zfp873, Zfpl1, Zfpm1, Zfyve19, Zfyve21, Zgrf1, Zmat3, Zmiz2, Zmym4, Zng1, Znhit3, Znrd2, Zswim4, Zswim6, Zyx

Gene set: SRF myocyte mm9
